Organism: Xenopus laevis
Source: Gene Ontology annotations
Aspect: biological process
Evidence codes: IMP mutant phenotype

Genes annotated directly (1):
- wnt11.S (Wnt family member 11 S homeolog): acts upstream of or within, IMP PMID:17240368

GO term: dorsal fin development
The process whose specific outcome is the progression of the dorsal fin over time, from its formation to the mature structure.
Identifier: GO:0033337
Parent terms: is a medial fin development
